Organism: Homo sapiens
Source: GeneSigDB
Tissue: Viral
Study organism: Human
Platform: Custom cDNA Array
Source paper: PMID 20042637, Table21

Genes (57):
- ZWINT (ZW10 interacting kinetochore protein)
- PDIK1L (PDLIM1 interacting kinase 1 like)
- TK1 (thymidine kinase 1)
- GPS2 (G protein pathway suppressor 2)
- YPEL5 (yippee like 5)
- DEK (DEK proto-oncogene)
- EMC2 (ER membrane protein complex subunit 2)
- CDCA4 (cell division cycle associated 4)
- TP53INP2 (tumor protein p53 inducible nuclear protein 2)
- PIEZO1 (piezo type mechanosensitive ion channel component 1 (Er blood group))
- GTPBP4 (GTP binding protein 4)
- BTBD6 (BTB domain containing 6)
- CCHCR1 (coiled-coil alpha-helical rod protein 1)
- ITPRID2 (ITPR interacting domain containing 2)
- PON2 (paraoxonase 2)
- FUS (FUS DNA/RNA binding protein)
- S100A14 (S100 calcium binding protein A14)
- CLCA4 (chloride channel accessory 4)
- UBE2C (ubiquitin conjugating enzyme E2 C)
- BRI3BP (BRI3 binding protein)
- VEGFA (vascular endothelial growth factor A)
- CCL20 (C-C motif chemokine ligand 20)
- FAM50A (family with sequence similarity 50 member A)
- DDX21 (DExD-box helicase 21)
- SLC40A1 (solute carrier family 40 member 1)
- SH3BGRL (SH3 domain binding glutamate rich protein like)
- COASY (Coenzyme A synthase)
- JMJD1C (jumonji domain containing 1C)
- PRCP (prolylcarboxypeptidase)
- SLC44A1 (solute carrier family 44 member 1)
- ENOSF1 (enolase superfamily member 1)
- IFNGR1 (interferon gamma receptor 1)
- CCNB2 (cyclin B2)
- MSH6 (mutS homolog 6)
- CXXC1 (CXXC finger protein 1)
- PCNA (proliferating cell nuclear antigen)
- SLC43A3 (solute carrier family 43 member 3)
- TCF19 (transcription factor 19)
- IFI44L (interferon induced protein 44 like)
- SCEL (sciellin)
- HMGB2 (high mobility group box 2)
- CDKN1B (cyclin dependent kinase inhibitor 1B)
- TACC3 (transforming acidic coiled-coil containing protein 3)
- NIBAN1 (niban apoptosis regulator 1)
- TMPRSS11D (transmembrane serine protease 11D)
- CENPF (centromere protein F)
- FANCI (FA complementation group I)
- TLE1 (TLE family member 1, transcriptional corepressor)
- CAST (calpastatin)
- ETS2 (ETS proto-oncogene 2, transcription factor)
- IL6R (interleukin 6 receptor)
- ASAH1 (N-acylsphingosine amidohydrolase 1)
- TNFSF10 (TNF superfamily member 10)
- TCN1 (transcobalamin 1)
- MCM2 (minichromosome maintenance complex component 2)
- TOP2A (DNA topoisomerase II alpha)
- CCNA2 (cyclin A2)

Signature: Viral_Boccardo09_65genes
Table II. Name  function  P-values and fold-induction factor of the genes differentially expressed between TNF-treated samples
